Organism: Sus scrofa
Source: Gene Ontology annotations
Aspect: biological process
Evidence codes: IEA electronic annotation

Genes annotated directly (1):
- KCNJ2 (potassium inwardly rectifying channel subfamily J member 2): involved in, IEA

GO term: regulation of skeletal muscle contraction via regulation of action potential
Any process that modulates the frequency, rate or extent of skeletal muscle contraction by depolarization of muscle membrane and ionic fluxes.
Identifier: GO:0014861
Parent terms: is a regulation of skeletal muscle contraction; is a regulation of action potential
Regulates: regulates regulation of skeletal muscle contraction by action potential
